microRNA: rno-miR-25-3p
Species: Rattus norvegicus
Database: miRDB v6.0
Method: targets predicted by MirTarget, scored from 50 to 100; a score above 80 is most likely real

Predicted targets, score 80 to 90 (70):
Klhl29, Snap29, Hao2, Lats2, Dus2, Itga5, Ccnjl, Rassf3, Insig1, Polk, Osbpl8, Map1b, Edem1, Grp, Tmem229a, Slc38a2, Ppcs, Ddx3x, Gramd2b, Itpr1, Bsdc1, Srpra, Adam10, Akap10, Gata6,
Abhd13, Scaf11, Nefh, Spryd4, Grip2, Dstyk, Mier3, Bcl2l11, Rad21, Ube2z, Trak2, Gnpda2, Glra1, Npc1, Fzd10, Tpcn1, Plekhb2, Plekha1, P3h3, Pkdcc, Ezh2, Fam20c, Synj1, Grid2, Aida,
Dynlt3, Fkbp1a, Tagap, Stk39, Tcf21, Slc25a32, Sort1, Cog3, Pcmtd1, Herc2, Itga8, Rnf180, Nr1d2, Dyrk2, Col1a2, Dusp5, Mapk8, Sim2, Rgl1, Bbs7

Predicted targets, score 90 to 100 (56):
- Aars1 (alanyl-tRNA synthetase 1)
- Adamtsl3 (ADAMTS-like 3)
- Arf1 (ARF GTPase 1)
- Armc1 (armadillo repeat containing 1)
- Atxn3 (ataxin 3)
- Bcl11b (BCL11 transcription factor B)
- Bloc1s4 (biogenesis of lysosomal organelles complex 1 subunit 4)
- Bltp1 (bridge-like lipid transfer protein family member 1)
- Btg2 (BTG anti-proliferation factor 2)
- Cbln4 (cerebellin 4 precursor)
- Cd69 (Cd69 molecule)
- Cdca7l (cell division cycle associated 7 like)
- Cldn11 (claudin 11)
- Dcaf6 (DDB1 and CUL4 associated factor 6)
- Dnajb9 (DnaJ heat shock protein family (Hsp40) member B9)
- Fnip1 (folliculin interacting protein 1)
- Gata2 (GATA binding protein 2)
- Gfpt2 (glutamine-fructose-6-phosphate transaminase 2)
- Hivep1 (HIVEP zinc finger 1)
- Hnf1b (HNF1 homeobox B)
- Hps6 (HPS6, biogenesis of lysosomal organelles complex 2 subunit 3)
- Isca1 (iron-sulfur cluster assembly 1)
- Itprid2 (ITPR interacting domain containing 2)
- Klf4 (KLF transcription factor 4)
- Klhl14 (kelch-like family member 14)
- Kmt5b (lysine methyltransferase 5B)
- Lhfpl2 (LHFPL tetraspan subfamily member 2)
- Man2a1 (mannosidase, alpha, class 2A, member 1)
- Nefm (neurofilament medium chain)
- Nox4 (NADPH oxidase 4)
- Pcolce2 (procollagen C-endopeptidase enhancer 2)
- Peak1 (pseudopodium-enriched atypical kinase 1)
- Pip5k1c (phosphatidylinositol-4-phosphate 5-kinase type 1 gamma)
- Pnisr (PNN interacting serine and arginine rich protein)
- Pp2d1 (protein phosphatase 2C-like domain containing 1)
- Ppp1r37 (protein phosphatase 1, regulatory subunit 37)
- Ptar1 (protein prenyltransferase alpha subunit repeat containing 1)
- Ptpro (protein tyrosine phosphatase, receptor type, O)
- Rbpms2 (RNA binding protein, mRNA processing factor 2)
- Rgs17 (regulator of G-protein signaling 17)
- Rhpn2 (rhophilin, Rho GTPase binding protein 2)
- Rsbn1 (round spermatid basic protein 1)
- Slc12a5 (solute carrier family 12 member 5)
- Slc17a6 (solute carrier family 17 member 6)
- Slc24a3 (solute carrier family 24 member 3)
- Tef (TEF transcription factor, PAR bZIP family member)
- Tent4a (terminal nucleotidyltransferase 4A)
- Tfdp2 (transcription factor Dp-2)
- Tgif1 (TGFB-induced factor homeobox 1)
- Tob1 (transducer of ErbB-2.1)
- Ttc9 (tetratricopeptide repeat domain 9)
- Ugp2 (UDP-glucose pyrophosphorylase 2)
- Usp28 (ubiquitin specific peptidase 28)
- Usp36 (ubiquitin specific peptidase 36)
- Xrn1 (5'-3' exoribonuclease 1)
- Zfp287 (zinc finger protein 287)
